increased level of mitochondrial transport gene mRNA during vegetative growth
Schizosaccharomyces pombe, PomBase single-locus phenotype annotations

A cell phenotype observed in the vegetative growth phase of the life cycle in which the amount of one or more mitochondrial transport mRNAs measured in a cell is higher than normal (i.e. higher than observed in wild-type cells). Mitochondrial transport mRNAs are transcribed from genes whose products are involved in transport to or from the mitochondrion.

Identifier: FYPO:0005506
Synonyms: increased level of mitochondrial transport gene RNA during vegetative growth; increased level of mitochondrial transport gene transcripts during vegetative growth
Parent terms: is a increased level of transport gene mRNA during vegetative growth

Genes whose perturbation gives this phenotype (2):
- sre2 (membrane-tethered transcription factor): sre2delta (deletion, transcript expression level) PMID:23236291
- yox1 (MBF complex corepressor Yox1): yox1delta (deletion, transcript expression level) PMID:23236291
